Phenotype: abnormal development of pronephric duct
Species: Xenopus laevis
Database: Xenbase phenotype annotations
Description: An abnormal development of the pronephric duct.
Identifier: XPO:0132476

Genes whose perturbation gives this phenotype (2):
- ssbp2.S (single-stranded DNA binding protein 2 S homeolog): morpholino injection PMID:37794075
- ssbp2.L (single-stranded DNA binding protein 2 L homeolog): morpholino injection PMID:37794075
